Organism: Homo sapiens
Source: miEAA, miRPathDB GO Biological process mature

microRNAs (45):
hsa-miR-320c hsa-miR-221-3p hsa-miR-125b-1-3p hsa-miR-203a-3p hsa-miR-200c-3p hsa-miR-153-3p hsa-miR-582-5p hsa-miR-34a-5p hsa-miR-139-5p hsa-miR-181a-5p hsa-miR-21-5p hsa-miR-133a-3p hsa-miR-518c-3p hsa-miR-143-3p hsa-miR-155-5p hsa-miR-29b-3p hsa-miR-125a-5p hsa-miR-144-3p hsa-miR-206 hsa-miR-9-5p hsa-miR-17-5p hsa-miR-214-3p hsa-miR-27a-3p hsa-miR-199a-5p hsa-miR-101-3p
hsa-miR-223-3p hsa-miR-29a-3p hsa-miR-490-5p hsa-miR-429 hsa-miR-708-5p hsa-miR-126-3p hsa-miR-200a-3p hsa-miR-3659 hsa-miR-133b hsa-miR-149-5p hsa-miR-145-5p hsa-miR-148a-3p hsa-miR-422a hsa-miR-106a-5p hsa-miR-200b-3p hsa-miR-150-3p hsa-let-7g-3p hsa-miR-125b-5p hsa-miR-505-5p hsa-miR-96-5p

microRNA set: neuron apoptotic process
